GO term: endoplasmic reticulum calcium ion homeostasis
Species: Bos taurus
Database: Gene Ontology annotations
Description: Any process involved in the maintenance of an internal steady state of calcium ions within the endoplasmic reticulum of a cell or between the endoplasmic reticulum and its surroundings.
Identifier: GO:0032469
Synonyms: calcium ion homeostasis in endoplasmic reticulum; calcium ion homeostasis in ER; endoplasmic reticulum calcium ion concentration regulation; ER calcium ion concentration regulation; ER calcium ion homeostasis; regulation of calcium ion concentration in endoplasmic reticulum
Parent terms: is a intracellular calcium ion homeostasis
Child terms with annotated genes: negative regulation of endoplasmic reticulum calcium ion concentration (1); smooth endoplasmic reticulum calcium ion homeostasis (1)
Aspect: biological process
Evidence codes: IBA biological aspect of ancestor; IEA electronic annotation; ISS sequence or structural similarity

Genes annotated directly (5):
- SELENOK (selenoprotein K): involved in, IBA
- CLCC1 (chloride channel CLIC like 1): involved in, IBA; IEA
- TMCO1 (transmembrane and coiled-coil domains 1): involved in, IEA; ISS; IBA
- CCDC47 (coiled-coil domain containing 47): involved in, IEA; ISS
- PSEN1 (presenilin 1): involved in, ISS

Genes annotated directly: involved in, IEA (6):
BAK1, KCNK16, KCTD17, PACS2, PML, WFS1

Further genes annotated to more specific terms (2):
DMTN, TGM2
